Organism: Homo sapiens
Source: Enrichr library HuBMAP ASCTplusB augmented 2022
Set type: marker genes of a cell type
Resource: https://hubmapconsortium.github.io/ccf-asct-reporter/

Genes (103):
SEPTIN9, ITGB6, TMEM92, TPBG, NHSL3, AMBP, ITGA2, SH2D4A, STYK1, TINAGL1, ZNF185, F3, PADI1, ABCC3, EPHA2, UNC13D, TGFBR2, GPR39, PLAT, INAVA, CANT1, S100A14, MDFI, SERINC2, MUC1,
STEAP1, MALL, ARHGAP23, ITGB4, LAMB3, PRAG1, KRT8, SLC4A4, PLCD3, ITGA6, UNC93B1, RTP4, ST3GAL1, PLEK2, SRPX2, SDCBP2, CEACAM6, SLC52A3, MYEOV, KRT19, LAMC2, KLF5, GALNT5, LAMA3, SLC16A5,
ANXA3, KRT15, TGFA, SMAD3, PTK6, ERBB2, LCN2, SSH3, INF2, S100A16, RHOF, PRR15, CAV2, MGLL, ARHGDIB, NTN4, ANXA11, TSPAN15, ALS2CL, RARG, PMEPA1, C19orf33, C6orf132, EPS8L1, SFN,
B3GNT3, SDC1, PLEKHN1, MPZL2, DTX4, ITGA3, UGT2A3, MISP, MOCOS, KRT80, EFNB2, SACK1H, ALDH1A3, TNFAIP2, TACSTD2, KRT7, MST1R, EVPL, PLCB3, C6, MET, CPTP, ABLIM3, FGFBP1, PPP1R13L,
CFTR, SLPI, TMEM139

Gene list: Simple Columnar Epithelial cell - Pancreas
